Organism: Homo sapiens
Source: Probes & Drugs

Targets (6):
- ALDH1A1 (aldehyde dehydrogenase 1 family member A1): biochemical pActivity 4.35
- CYP3A4 (cytochrome P450 family 3 subfamily A member 4): biochemical pActivity 5.2
- CYP2C19 (cytochrome P450 family 2 subfamily C member 19): biochemical pActivity 6.2
- CYP1A2 (cytochrome P450 family 1 subfamily A member 2): biochemical pActivity 4.5
- TSHR (thyroid stimulating hormone receptor): biochemical pActivity 4.6
- PKM (pyruvate kinase M1/2): biochemical pActivity 4.65

Compound: PD230196
